Tor2-Mei2-Ste11 complex
Candida albicans SC5314, Gene Ontology annotations

A protein complex that contains the transcription factor Ste11 and the RNA binding protein Mei2; involved in regulation of conjugation in fission yeast.

Identifier: GO:0034064
Parent terms: is a nuclear protein-containing complex
Aspect: cellular component
Evidence codes: IEA electronic annotation

Genes annotated directly (1):
- TOR1 (phosphatidylinositol kinase-related protein kinase): part of, IEA
